# ONECUT2 (one cut homeobox 2)

Organism: Homo sapiens
Source: ChEA3 tissue library, prostate
Content: genes co-expressed with the factor in samples of this tissue

Co-expressed genes (300):
BCOR, TMEM179, GABRB3, PPP3CA, CHGA, ZNF595, ZNF107, DHX36, UBE3A, IFT88, DNAJC22, RP11-307E17.9, RP11-983G14.5, KIF21A, PACSIN1, NLGN1, AHCTF1, HOOK1, BRI3BP, CCSAP, HLTF, RPGRIP1L, LRRC58, VPS13A, NF1P4,
ZNF180, ACACA, GLYATL1P2, TRIM24, A1CF, LARP4, RP11-812D23.1, GTPBP10, SOCS7, RP1-93L7.4, VGF, PHTF2, ALDH6A1, NUFIP2, LIMCH1, ZNF678, HNF4G, ALG10B, UNC13A, TMEM63C, AC006116.14, MTCO2P19, PBRM1, THAP5, CHPT1,
EPB41L4B, DNM1L, HOXC6, FAM111B, ZDHHC23, BLTP3B, ZNF138, TTC21B, ZDHHC20, ZNF664, TDG, FOXRED2, CCDC112, XYLB, SLC17A4, NAP1L1, APOOL, PRKAR2A, CS, SUDS3, MPHOSPH9, AC005357.1, NF1P9, AC084290.2, OR8A1,
EDA, SGK2, KIF3A, EIF4B, AC004381.6, C2CD5, KRR1, LRRC37A9P, CBX5, ZNF682, AR, FAM234B, HIP1, PRELID1P2, DCP2, BDP1, PBLD, SMC1A, AKAP9, PURB, GDF11, USP13, LYRM7, NUP210, RP11-107E21.1,
SUZ12, RPL5P16, KNTC1, SEPTIN3, MIA3, CFAP97, KIF5B, ARID2, CNKSR2, IFT74, RP11-407N17.3, RPAP3, CEP97, IFT56, BAZ1B, MTND1P3, TOX3, SBNO1, ARL1, DHFR, SCML2, IREB2, NEK4, CHGB, KLHL8,
TRIM36, CDK14, POLQ, MTX3, CUL5, RSRC1, MDC1, IPO8, CTD-2311B13.10, GTF2A1, MTDH, MAPK8IP2, SCAF11, WDR7, WASF3, RP11-341D18.2, STAU2, MED15P6, GMPS, EPM2AIP1, HSPD1, RPS6KA6, LLNLF-191C12.1, ENTREP2, GLYATL1,
CPT1A, NUDT16, LRFN1, WNK3, LRRCC1, PTGR2, ERI2, FAM110B, ZNF385B, FIGNL1, ARFGEF3, ZFP62, RBM41, VHL, AL356585.1, AL356585.2, GUCY1A2, PDS5B, ZNF623, ATRX, PFKM, AGGF1, CTBP2P2, ZBTB10, ZC3HAV1,
SAXO6, CLGN, RP13-210D15.8, PANK3, ZNF736, TMEM97, ABCA3, MBTPS2, XIAP, PIK3CB, PDHX, NDUFA5, PPM1E, TTC3P1, HPR, NLGN4X, HABP2, CEP295, APPL1, CREBL2, TOPBP1, STXBP5L, RCC2P1, KIF1A, C5,
AMMECR1, PRLR, CENPF, CCDC47, ACAT1, WAC, RSBN1L, GTF2H2C, ZNF84, RABEP1, TBL1XR1, C5orf24, SELENOI, NALF2, KBTBD6, NSD1, RC3H2, SLAIN2, GSPT1, PPAT, RFC1, SPATC1, MRPS35, OSBPL8, ATP4B,
APOA5, FAM185A, PRKDC, RHOT1, KRIT1, ZNF41, ZNF148, ZBTB41, PARP1, ARFGEF1, RP11-268G12.2, CKAP5, SKA2P1, TUB, OTUD6B, SYCP3, CYP2C18, AMBP, RP11-1217F2.22, RP11-603B24.1, SMIM10L1, TSNAX, RP11-159H10.4, DBT, BRCA2,
RP11-928F19.3, KIAA1586, ZNF542P, EPHA6, PAICS, KIF1B, CEP70, VN1R1, BP-2171C21.6, DTWD2, BRCA1, CELF1, RP11-313J2.1, KDM6A, FECH, TBX3, CDKN1B, DDAH1, CILK1, SRPK2, MBLAC2, ADGRL1, PIGX, BSN, FANCF,
FAM216A, PRUNE2, RP11-598O12.1, NEK2, BCLAF1, ZNF92, NXPH4, CNOT6, RAB39A, PANX3, PABPC1, OR11K1P, TMEM33, MYEF2, CEACAM22P, GP1BA, TOMM70, TMED8, RMND5A, ETNK1, RHOT1P2, ZNF714, JADE3, FKBP4, LMLN
